Organism: Homo sapiens
Source: Harmonizome dataset ENCODE Transcription Factor Binding Site Profiles (part 1 of 2)
Set type: transcription factor binding site profile
Association: gene-transcription factor binding site profile associations by binding of transcription factor near transcription start site of gene in cell line
Measurement: transcription factor DNA-binding by ChIP-seq

Genes (5314):
ZNF767P, ZNRF2P2, SFN, SH3GL1, FAF2, REV3L, LOC100499194, HARS1, H4C15, MST1P2, H2AC7, RBM39, VPS4A, C19orf48P, PRMT5, SNORD89, CNOT6, MIR3143, PBDC1, NHLRC1, MRPL53, DNAJB1, MIR564, SNAR-G1, PCGF5,
SERPINA3, STOML2, MMP15, CCT6A, RPL13AP5, SNORD25, TMEM126A, LOC389332, DRD5, NDUFA2, PPP2R5B, DNAJB2, ANKRD20A5P, FOXM1, UBB, SLC71A1, SLC16A3, H2AC4, C5orf24, TTC31, UPF3B, MIR549A, CSAD, H2BC18, MIR4505,
FUBP3, G6PC3, GIPC1, MYBBP1A, FNDC4, TMEM191C, PCBP2, PRR20E, EWSR1, LOC100133920, EXT1, EPG5, MIR3148, MFSD11, VKORC1L1, VSIR, CASTOR2, GCLM, PPARD, TNFRSF10B, HNRNPA3, MIRLET7F1, CRCP, GSR, MTARC1,
MIR4645, TMEM97, AOPEP, SPDYE6, SLC26A6, TOB2, ROPN1L, MRPL43, DNAJB3P, DMAP1, CCDC34, PDXDC2P-NPIPB14P, B3GAT3, NANOS1, SSUH2, RNF126, NUF2, WASHC2C, SNORD49A, PTGES2, CD2AP, GASK1A, IL20RB, RWDD3, COX18,
INF2, ARID1B, MED14, SEZ6, SP8, NXF1, MBOAT7, SNORD68, BBS10, LGALS7, BAZ2A, C1QTNF9, IMPA1, VPS39, AKT1S1, HCG11, NKD1, ZNF850, ARMH3, AFF1, TFPI, CD99L2, KRTAP5-4, EIF1AY, ZNF276,
TFF1, HIVEP1, DNM1P46, TAS1R3, LRP10, STX10, FAM86B2, FASTKD3, USP9X, EEF1AKMT1, MIR3179-3, MIR1324, SLC22A3, ZNF761, SELENOT, ZMYM5, LRSAM1, MATCAP2, TXNIP, DBI, ARID5A, SERPINA11, LINC00467, ATF2, KRT5,
RAPH1, CASD1, NUMA1, PRDX1, CCDC47, IL17B, HSPA4, ZPR1, EXD1, H3-3B, JMJD7, UCHL5, SAG, ARHGEF1, RBBP5, PIK3R4, SLC7A6OS, NOMO3, SLC71A2, LTAP1, ZC3H13, LAGE3, DIPK1B, F2RL1, CRYBB2P1,
CBLN3, SNORD12B, WASHC4, HSPA13, MIR1227, RPS11, ANKRD18A, LOC645513, GCNT3, WNT2B, MSTO2P, XPOT, ADPRM, LOC100505782, UTP6, RPS2P32, FBXO7, DYNLT2B, ZC3HAV1L, CCDC74B, LUZP1, UPF3A, LAPTM4B, CCDC146, USP49,
POLR3G, PTDSS1, VPS11, CNBD2, RIN2, OLMALINC, BPIFB2, FAM76A, TUBB6, FRA10AC1, GUSBP1, ABCA7, SLC39A3, NEURL2, TBCA, TMEM102, RBBP6, WBP1L, ALOX5, ZNF324, CUL7, SNORA31, CANT1, GPT, FXYD2,
SRSF9, GGA2, SRGAP2B, GTSE1, ELP5, PHTF1, TRIP11, SAT2, WASF2, NCOA7, MCM7, PLA2G10, LFNG, TOPORS, BUB3, NOTCH2NLA, ARB2A, EPM2AIP1, TEAD1, FAM225A, TMEM191B, MIR1909, PCYT2, TMEM51, SLC25A51,
WASL, PRAMEF11, CARMIL3, HERC2P3, RGPD2, IFT57, NUS1, LBR, ACBD3, BAG3, GLO1, LOC554223, NFATC2IP, SNAPC2, SNORD44, FARP1, LCA5, ULK4P1, RRAS, PRXL2A, ABHD14B, CRK, GLYR1, ZFYVE27, MIA2,
TAF3, CEL, GOLGA6C, TUBG1, H3C2, GTF2A2, UTS2B, LOC91450, DPCD, MIR1-1, CACUL1, KCTD21, ANP32E, CXorf58, BAGE, MAB21L3, FOXD4L4, RUSC1, TPT1, TFAP4, BRCA2, EIF5, ZNF410, FAM177A1, SLX1A-SULT1A3,
EEF2KMT, SNAR-C1, ERN1, RAB32, LINC00261, UNC50, CYTOR, CHST15, OSGIN1, ANKRD13B, UBE3C, MARCKSL1, DNMBP, MBLAC1, EIF4EBP3, DDX19A, CAB39, MIR3193, SLC2A1, NCDN, ZNF593, CCDC198, SH3RF2, AMBP, KIAA1671,
MYO7A, UBE2B, VPS37C, SURF6, C3, TK2, PLXNB1, ADAT1, NBR1, LRRC14, TSPAN8, LSM14B, AP5Z1, ERG28, PPM1G, ZC3H12D, ANKRD20A8P, FAM66B, MIF4GD, SNHG29, ADAM9, CCNL1, DPP9, THRAP3, SNX13,
NSF, DNAJC14, SLC11A2, POLR2A, RNF103-CHMP3, TXNDC15, CCNDBP1, YJU2B, MXD3, FGF7P6, PIM2, CDKN2D, SYCP3, TBCD, FAM185A, AGFG2, PRC1, PHYHD1, CRY2, MIR943, GDPD3, DYNLT4, GEM, PPP6R3, PAXBP1,
ROCK1P1, APOBEC1, STAG3L1, UBE2D1, PNRC2, BAG2, LOC100506071, CD46, VCL, MTMR9LP, CCDC121, MDM2, MYO1C, LCK, DUX4L7, SCAF8, ANKS4B, TAS1R1, RPS13, SIAH2, LOC344967, CLDN7, LOC100288846, HMGCS1, TRMT5,
C22orf39, APOBEC3B, HNRNPAB, COX7A2L, HSD3B7, C11orf68, MMAB, CDKN2AIP, C9orf85, BTBD19, RPL23AP7, HSPBAP1, FAM174A, LOC100286922, GLB1, SSR1, MSANTD3, LOC256880, DUSP16, RMND1, TFB1M, PPL, ZNF670-ZNF695, LINC03042, H2BC12,
NR0B2, LAG3, SNAR-A2, CSGALNACT2, RLIG1, OGDH, POM121L1P, UCKL1, PKIG, SLC9A3-OT1, DRG2, ZC3H7A, SIVA1, FAM182A, GHITM, CLUL1, VAMP4, RNFT2, SHC4, ARID2, PPA2, LOC389906, ANKRD12, YTHDF2, SPHK2,
COA8, CDKN3, PEX6, SLC11A1, CAPS2, SLC20A2, ZBTB1, IRF2, TMEM242, TUBA1B, LIME1, NPM3, MIR3675, LOC728392, EDEM1, MIR4451, EOGT, APRG1, CSF3, KLF4, MRPL24, SETD6, MIR4756, SLC33A1, LLGL2,
THAP5, ARSD, BOLA2, MIR3180-3, LOC401052, METTL1, INO80B-WBP1, CLDN5, PXN, MIR1293, RSF1, SMU1, NDUFAF3, SPINK13, RNMT, FCHSD2, PDPK1, CNPPD1, CPAP, APEH, SHLD2P1, CTSK, LOC100507501, LRRC37A3, PLGLA,
VEGFA, HARS2, TPRKB, FRS3, DGCR6L, AHNAK, USP34, SLC7A5P1, NAPEPLD, CRIPTO, VCPKMT, CPPED1, EMBP1, ACAT2, LYAR, LOC400927, SLX1B-SULT1A4, FAM117B, NPAT, WDR83OS, LINC00612, ZNF607, COA6, HLF, DCPS,
SNRNP48, MASTL, FANCC, SLC6A9, ASB9P1, HEXB, TMEM144, LAMC1, H2AC13, PPP1R3E, EHD1, STX3, FOS, KPNA7, EGOT, MIR1538, MEMO1, GPN2, AHSA2P, SLC75A1, RAP2B, MEIS1, H2BC5, NCOA3, GMPPB,
DGAT1, ADRM1, POMT2, GSDME, TRAPPC14, DEF6, MIR212, PLPP2, PDCD2L, BCAS2, SLC2A12, NOMO2, SBK3, PIGU, ATP6V0D1, NUBP2, RLF, TMEM216, VPS53, SERPINF1, CTDNEP1, TNFAIP3, LINC00273, NAT14, ALDOC,
SAP30, CUEDC1, MIR181B2, ZACN, SNORD54, PSMC3IP, SMIM13, H2BC17, MIR4492, ITGB1, KLHL27, ABCC6, ITGA1, FAM86C1P, DYNLT2, PURA, POGLUT3, SEC31A, TCEANC, MC1R, UBE4A, MIR3689A, MIR3689F, RELA, RPL15,
BRD1, SCAND3, NCAPG, DNASE1L2, GJC2, ANAPC16, ARL4D, BAMBI, MOGAT3, OSER1, CHUK, EOLA2, CCDC32, DAGLA, SNAR-D, HNRNPD, PGLYRP2, TNFSF13, TSPEAR-AS2, PCMT1, SRSF8, MRPL11, YIF1B, B4GALT4, FLVCR1,
SLC7A5P2, PNRC1, TMEM183A, PLA2G6, KIAA1143, FAM138E, ATF6, DHX58, LINC00240, PHAF1, RAB8A, MIR4440, SNX18, CSNK1E, PRKDC, ACOT13, CBY3, LRRC59, IL1R1, FAM25A, HECA, DNAJC22, MIR1281, PABPC1, NEAT1,
NEIL2, SMCHD1, SNAR-C2, HSD17B1, ELOVL7, CHIC2, ATF7, UBE2K, ALG11, MIR141, ANKRD46, IDUA, LOC100134868, RAB22A, HSD17B2, CLEC18B, H2BC13, SNORD114-22, PDLIM7, SLC33A2, CCDC144CP, P3H1, MAEA, SDHAP2, TCF12,
RIN1, LOC643339, BHLHE41, HIC2, UGT2B28, JOSD1, RPS10, EEF2, DUSP5P1, ID1, GBE1, PNPLA7, DNTTIP1, AMMECR1L, C15orf61, PPID, NOTCH2, SRXN1, ASB9, LOC729970, PAF1, SLC25A45, ERVK13-1, HDAC5, TCP1,
SCYL1, NOL11, RGS9, SNORA50C, UGT2B7, NBEAL1, RIC8B, TM2D3, ANKRD53, IPO4, SPOCD1, ZNF468, GDI2, ANXA4, VPS28, OBSL1, MINK1, PKN2, LOC284837, TIGAR, ADH5, SPACDR, MIR762, OPA1, TMEM198,
TIMM44, ACSM2A, EEF2K, RABAC1, SPDYE2, SERGEF, RIMBP3, ZNF253, ATP1B1, MXD1, TLCD2, RGPD1, WDR87, ABI1, ZC3H3, ABHD12, VAV2, SPC24, LOC100287042, CYP51A1, LOC728819, MORC2-AS1, CUL3, CFAP418, HERC2P2,
GUSBP9, ANKRD11, MLEC, POTEM, PCIF1, SLC16A1, HBQ1, DDB1, SGCE, CAPS, KRT8, MIR4647, RAB11FIP5, DHFR2, SUGT1, DNM1, GPAA1, ISY1, TMEM86B, LOC729603, UBE2V2, BMP2K, SCAF4, ZNFX1, ZNF416,
ZCWPW1, CCDC9, GLOD4, LRRFIP2, SNORA44, TMEM198B, NHP2, SLC7A2, IFT70B, CDC42BPG, RSAD1, PSMC5, DMXL1, RANBP6, NECAB3, ZNF34, HSPE1, EFCAB14, RAPGEF3, STX12, CCL16, LINC03040, TMEM187, MRPS16, PLA2G2E,
MAP2K3, HIC1, FUT5, NUP42, F5, SUZ12, UQCRB, H1-10, VPS45, SACK1G, TRIM71, HILPDA, SLC17A4, HMGB2, C9orf43, SDCBP, TUBB3, RBAK-RBAKDN, PSAP, RPL12, INTU, BCL7C, LENG8, JMJD6, CTH,
OVCA2, RPS6KA4, TIMP1, SC5D, FOXN2, ADCK5, BYSL, LOC727924, TRMT61B, PFN2, ELMO2, MAML2, RIC8A, PRMT7, IL10RB, PTDSS2, COL27A1, TTC36, ATP1A1, SASH1, LOC644656, RIMBP3C, MAD1L1, LOC100128531, SULT1A3,
RNF103, SFT2D3, SNAR-G2, BRIX1, KCNH4, SNORD74, PMS2P3, SLC66A1, TMED2, ZNF664-RFLNA, GTF2H2, PIR, S100A2, NUDT18, COL7A1, DCAF5, SULT1A1, RING1, KLHL41, TBX3, DMPK, ARNT, CDHR5, KDM5B, RPS10-NUDT3,
LOC100190986, GSDMD, CGB1, INHA, SERPINE1, KDM4C, BCL2L2, UBE2F, NUP98, COQ5, MRPS24, HCFC1, YY1AP1, SNORD101, CTDSP1, FDX2, GLYCTK, COBL, SLC38A6, PLGLB1, MIR4462, SEPTIN7P9, APBB2, CYCS, LTBP3,
PGP, NPPB, DTX2, TIMM23, GUSBP2, MIR545, SNORD73A, TMEM127, H3P6, DANCR, CCDC134, TVP23C, IQGAP3, PYROXD2, GTF2IP1, POLR2H, C14orf119, TTTY20, ADGRL1, EIF3G, RAB21, SLC25A10, B4GALT5, GPCPD1, DDX21,
MIR4761, FASTKD5, RALGDS, EP300, SERF1B, PDLIM2, H3C13, EIF4A3, LTC4S, ATMIN, FAM86B1, CRLF2, DNAJC5, DAPK3, MCEE, NBPF10, SLC9B1, RAB30, NLE1, GOLGA6L5P, RPS15, TMTC4, HAX1, RAB4B-EGLN2, HELZ,
HEPN1, ZCCHC7, RRN3P2, BMAL2, AFAP1, QTRT1, SDHAP1, B3GNT3, TDP2, WDR90, DDX20, FBXL22, UBC, LYNX1, LOC728323, MIR4258, PPM1D, WASHC2A, ATP5F1E, TMEM14A, MIR612, NDUFS1, PSG2, MIR2117, MIR7-3,
SNORD81, KNL1, ATXN3, PPIB, TCAF2, SNORA14B, SLC67A1-AS, ZNF341, MED28, LOC100506990, EPCAM, SPAG7, ELK4, BLOC1S5-TXNDC5, LGALS7B, SLMAP, ARL2BP, MAFG, NEMP1, SBDSP1, ARHGAP45, PDF, ARAP1, DPY19L2P3, TOR3A,
SNORD36A, KIFC3, ESYT3, PHLDA2, MIR193A, AMPD2, PRORSD1P, RTKN, POLB, SNORD58A, DNAH1, PRSS42P, DAP3, ABHD4, DDX19B, STAG3L4, ARID3B, CAAP1, DEDD2, PCNX2, HAUS8, C11orf91, TOM1, RGL2, UGT2B11,
MIR3153, SFXN5, NUDT4, CT45A3, LONP1, SF3A2, ATP5ME, GPR39, HSD11B1L, CEP55, DKKL1, MIR1229, NDST2, CCDC144BP, GPX1, TEDC1, PRAP1, STT3B, VDAC2, USP36, QTMAN, MGC72080, SLC71A3P, SNORD114-28, DDX10,
DHX9, TMEM51-AS1, PTPRK, MIR4441, AHCTF1, PKM, LTV1, FAM66D, SNORA16A, TRIM15, MIR4435-2, KLF7, ATP5MJ, CKMT1A, DALRD3, MMRN2, SNORD114-21, SMAP1, CLCN7, IGFBP1, EMP2, APOC2, DNAJC9-AS1, FAM66C, PLEKHN1,
PIM3, COQ6, ZNF77, TOR4A, RAB34, LINC01011, APOBEC3D, SNAI1, RBMXL1, ENOPH1, SYNGR2, HNRNPR, NUTM2D, GUSBP3, ATF1, MSANTD4, RNF187, CHMP4A, NRAS, STK11, RAPGEF1, VWA5A, BACC1, ARFGAP2, NFKBIA,
FBXO25, ABAT, CELA3A, MIMS1, PRPF40B, TMEM106B, EIF4A1, ELOVL5, S100A4, SNAP47, PIGO, HSPB9, HSP90AB1, H2AC18, METTL9, PSMC4, ISM2, GCAT, APOBEC3C, SCO1, CAP1, CYB5A, MIR3184, LOC652276, MIR4733,
TNFRSF6B, ACSM5, LOC220729, SARAF, MRI1, NUTM2A, LGALSL, UBA6, UGT1A3, HPCAL1, CDC50A, E2F6, RSBN1, TSTD2, SEC13, RAB6A, MIR600, MID1IP1, PWP2, SPMIP5, NOL9, FUS, LOC100506123, SNRPB, LOC100240735,
RTCB, SNAR-C3, KRT80, USP32, FAF1, UNK, SRSF6, SPAST, H1-2, PKD1, SLC45A4, RHNO1, THSD1, SNRNP35, TEFM, ENGASE, SLC26A1, MLH1, MVD, SAP30BP, RAD18, SLC12A4, ZNF143, ATR, PAK1,
PUM3, ZCCHC3, JAK2, LINS1, AXDND1, F11R, VTRNA1-2, ZNF408, HMCES, ZCCHC8, INTS5, SSH3, CCDC159, SNORC, ZNF615, TYW1, WDR62, SCAND1, LOC729506, SIRT7, KAZALD1, MROH8, FARP2, FGD6, MIR760,
ASGR1, LOC440028, IGFBP6, CYB5R3, DDIT3, TRIB3, GOLGA8DP, TPR, NEK2, MRPS31, CCDC70, TXNL1, ZBTB2, SRA1, TMEM35B, MIR33A, LAMTOR3, RRP12, EP400, APOLD1, HSCB, PSG3, LUC7L2, RPPH1, SPEN,
C1GALT1, KLHL12, ROGDI, FARS2, HPS3, TRAM2, RO60, DYNLRB1, UBE2D4, EBI3, MBL2, MICAL2, TPTE2P1, GNS, KIAA2013, ILF2, TBC1D17, UBE2Q2P2, NSRP1, PDE8A, SMARCA1, SYT8, PHYHIPL, HAL, NR1D2,
DIP2C-AS1, CXorf65, PPP1R2, GSDMB, N4BP2, CBX8, CFAP52, WDR89, EIF3C, FRAT1, LINC00852, CHMP4C, RIGI, ABCA5, SELENOI, ASB7, ZNF787, VPS33A, TM4SF19, TMEM255A, NRDC, THOC3, LRFN4, SNHG9, RSPH10B2,
WEE1, ASAH2B, MYADM, TRIP12, SERF1A, TTLL5, HIGD1A, KPTN, KRTCAP2, FANCG, TRMT1, UMPS, SERPINA6, PPM1H, BCL3, DAP, SSNA1, DYNLL1, ITLN1, MIR941-3, FIS1, ULK4P3, FAM162A, FBXW10B, MYL6,
BOLA3-DT, TPM2, COX15, ZNF584, IFT46, TNFRSF10D, OR3A3, ODAPH, RAB4A, TYW3, LTO1, SNAPIN, RIF1, HDLBP, SPRNP1, CASKIN2, VAPA, TMEM140, RASSF4, KLHL9, CHD2, RHOBTB2, ATP5MC1, SLC38A2, MAMDC4,
SKA1, SACM1L, IL4R, KRTAP5-7, TRIB1, MRPL33, LOC100507557, ANXA11, KANK2, KRTCAP3, SS18L2, TUSC2, ZFAND1, MEF2A, PRR20B, ZNF83, OGT, PPP1R8, TSPYL3, HIF1A-AS2, AAK1, LOC100288778, F3, PLCE1, ORC4,
ZFYVE21, CDK4, RAB33B, MIR4737, KLF6, MRPL44, HMOX1, STEAP1, AQP7, LOC100128682, HDAC7, MIR4796, UNC5CL, ZDHHC1, ACADSB, LAMTOR1, ANAPC15, NDUFB2, MAP2K1, KRTAP5-5, NOMO1, FAM149B1, COLGALT1, EBP, RNU4ATAC,
SLC45A3, FBXW10, MAN1B1, VEZF1, G3BP1, FOXQ1, LOC441242, PGD, NPB, PRECSIT, ABHD14A, MIR1208, ARFRP1, DOLK, MIR663B, NBPF7P, SMIM15, CTNNA1, SERINC4, EEF1B2, TINF2, MON1A, POTEG, CINP, EIF4A2,
POLR3E, GRB7, WNK1, ZNF621, MCRIP2, NUCB2, NFATC3, IL32, STRN, POLR2J, ZNF217, NCKIPSD, NUP188, RAB11FIP3, RPAP3, NOXA1, GTF3A, BTF3L4, MTRNR2L10, UPK3BL1, SNPH, WBP4, SP140L, AVL9, DLEU1,
RRP36, CLCN2, NUDT4B, MIR4715, CEP97, EDC4, PSMA4, GSTCD, FAM201A, WNT9A, KYAT3, FBXO4, RPLP1, LOC339807, RPS6KA1, PRICKLE4, SH3GL1P1, FAM43B, ZNF653, BAX, MTMR14, ATP6V1H, TWNK, PYGM, SNAP29,
GLRX5, TK1, RPL27, BSG, RNU12, DDX3X, MYO18A, LOC391322, UBE4B, LINC00324, TBC1D3P1-DHX40P1, BLCAP, C9orf72, ULK3, SPDYE1, ANAPC2, CYP4F2, SUMO2, NUDT6, MX2, STYX, SEC23A, CAPNS1, FOSL1, SMIM19,
KMT5B, RPS12, BCAN, ZNF343, METAP1D, ZNF548, SLC20A1, ZNF623, MIR3175, ACLY, PJVK, SOS1, ALDH7A1, ZFP36, ACTC1, TPSG1, WDR31, PLCXD1, FSIP2, PNMA1, PACS1, USP53, NOS3, ITIH4, LOC100289511,
PI4KA, PCCA, QRICH2, GSTO1, LDLRAD1, CDH24, DUX4L2, BCL2L1, SPATA2, JPX, NSL1, ADSS2, TOMM20, CDAN1, NCBP3, HEXA-AS1, LENG9, IFT38, SNRPE, RBM34, MAB21L4, SPAG9, KLRC3, PFN1, SERPINA1,
TRIM54, CRB3, MAGED4, MED20, IRF9, ABCD4, CYB5D1, RHOQ, TLE1, RPL24, MGAT1, POLE4, UGT2A3, SLF2, DNPEP, UBOX5, DNAJC5B, FLOT2, DHRS11, MTRNR2L2, ALG10B, CNOT9, E2F4, CREM, PHF19,
THAP8, VPS9D1, COPS4, CDADC1, EFNA1, PRPF3, ICAM4, MIR3689D1, PEX5, ELL2, GON4L, GOLGA3, ARL9, RNF141, ETFA, CDR2, EIF6, TLCD1, MIR365A, MIR3180-5, ISY1-RAB43, SLC1A5, LOC100129518, LGALS1, MAPRE1,
HERC2P4, LOC284788, LINC00479, ITGB1BP2, UGGT1, EEF1E1-BLOC1S5, ATPAF2, ELAVL3, MIR132, ZNF749, JAK3, ELP1, MIR3189, ZNRD2, HMOX2, BMS1P4, MIR191, GZMM, SULT1A4, MIR941-4, ASAP1, SNHG3, RGPD5, ANGPTL5, PRDM10-DT,
PSMA6, CCNYL1, MEAK7, RUMY2, PPP1R9B, TBC1D3, SPNS1, LSMEM2, CREB3, ELF3, SRSF7, MTUS1, SNORD42B, USP42, PPHLN1, EEF1A1, INPP5B, ADGRG3, TDRD9, STEAP1B, PDXK, FBXL12, TINAG, PSMD11, TADA1,
SRPRB, KYAT1, RNF34, EIF2A, LONRF1, GAS5, TTLL11, POR, NHSL3, DMKN, CUTC, COQ10B, RPL17-C18orf32, G2E3, SIDT2, PITPNC1, ELL, LONP2, TCP11L2, CT45A2, SEC22B, SLC25A28, CHKA, ACO1, FDXACB1,
MAPK1IP1L, SNORA71D, LHB, TXN2, LINC01465, MIR3158-1, TECPR2, CTSA, GTPBP4, PRMT3, FAM138B, UBE2Q2P1, MAP4K2, ZNF823, DLX4, ADAM10, PRLR, BABAM1, AP1G1, WDR37, PERP, TRMT44, GAMT, TSGA10, APOC1P1,
DNAJC27-AS1, SH3PXD2A, BET1L, LRRC24, COL6A4P1, LRRC41, PKD1P1, NSUN3, GNG5, KAT6A, HMG20A, GABPB1-IT1, KIAA0319L, SLC9B2, CSNK2A3, KLHL33, UBE2F-SCLY, HEATR5A, SLC6A8, MIR3190, SNORD4B, GIGYF2, ACYP2, WTAP, CIAO2A,
FOSL2, ALKAL2, GPHN, DRAP1, GOLGA8G, GPR3, RHEB, SEC61A1, SREBF2, MORC3, SERTAD1, IFT74, SNAR-A7, CCNL2, LANCL2, NMRAL1, PIK3R2, MCM3AP-AS1, CABIN1, RNASEH1, CXorf38, ACADM, GTF2H2C_2, ZNF487, GPAT3,
ABTB1, NSUN5P1, TTR, RALGAPA1, COX7A1, MIR3689D2, FOXO3, SORBS3, RPL28, CDC42EP4, TRIQK, NABP1, TOP1, SNORA25, ITGAE, ZNF443, MLLT10, MED25, GOLGA6D, SAMD10, CMC1, CHMP4B, TIMM22, H4C12, S100PBP,
CRAT, BOLA2B, MUC20, GADD45B, DDX56, NQO1, MTMR12, RCC1, TCEA3, CTRB1, SCOC, GRSF1, TERF2IP, RSPH6A, C10orf95, ACSM2B, LARP1B, HP, CIMAP2, NOA1, TMEM50A, CNIH4, ZBED8L, PPP2R5A, USP48,
TLN1, MSTO1, MAGI1, RPH3AL, MAPK13, OPN3, RABL6, SAT1, MICOS13, GPR180, ZNF8, IDI1, ATXN2L, GID4, RPS4X, CDC20, PRSS22, TM6SF2, PSPH, C1orf50, SLC44A1, HIF1A, ZNF737, FRG1BP, MIR483,
MTG1, PTPN6, MRPS15, SHF, ZNF69, ALDH1L1, GSPT1, NAPA, FYB2, OXSM, PRMT1, SDSL, MSH4, IRAG1-AS1, VAMP5, PURB, ENO1-AS1, OSBPL3, H2BC21, MTRNR2L8, MIR3158-2, BPNT2, SUZ12P1, ZNF251, LOC647323,
FTSJ3, FOXD4, VASP, TAF5, ZSCAN32, NR1D1, MIR324, CSPG4P1Y, STYXL1, PSEN1, MYBPHL, BTG2, NOCT, MMP20, OPN1SW, ZNF846, GAS2L3, VPS18, TXNDC11, ANGPTL8, APOC1, DRD4, THADA, H2BC14, GNPDA1,
C4orf46, TACO1, RPL22L1, SKAP2, DLG4, CYRIB, OSGEPL1, ABCA15P, SKP1, ARHGEF35, INSR, ZNF235, EDA, SPMIP3, NR1I3, SCARNA16, FMC1, CCAR2, ZNF780B, SLC25A24, SNORA26, RABGAP1, IL17F, SNORD139, DNAJC9,
EIF2B2, ARHGEF16, TBX6, FAM215A, ARMCX3, NBPF15, PIM1, LOC93622, HAAO, LOC728554, SNORD114-25, WASHC1, VPS37D, PPIL2, H3C3, SEPTIN7, UBN1, SNORD104, H2AC20, BCR, FZD5, TMEM41B, ANKRD36B, PRRT1, SLCO4C1,
RAB39B, HSP90B1, XPA, UBE2C, NEDD1, ETV4, PDCL3, CLDND2, DNAJB6, NDUFAF6, CLDN24, MRPL20, PRDM10, PKD2L2, SLC16A5, TRAPPC12, PIGL, SPRY4, SNORD35B, TBC1D14, ANKHD1-EIF4EBP3, NUDT13, KLHL40, WIPI1, C8G,
IST1, S100A10, RBX1, SNORD38B, C2orf42, ANXA3, ITPKC, GPS2, TRAF3IP2, KLC1, CCNT1, TRIM7, HRCT1, BTRC, MYO6, MYL6B, TRIM52, MCOLN1, CCDC85B, SNORD50A, WASH2P, NSD3, ACSS2, POLE3, SIX5,
H2AC25, SRCAP, FTL, BIRC2, CHMP2A, NEU4, ERCC6L, JUN, ORAI2, ADIPOR1, WFDC3, MOV10, DPP7, DDX3Y, LINC02249, OR7E5P, PAOX, KHNYN, FBXO44, AZGP1, MRPL41, DHRS4L2, CHRNA9, COMMD2, SF3A3,
DPEP2, CKS2, SMARCC2, TCP10L3, DMTF1, PLEKHM1P1, ZMPSTE24, APOBEC3G, TRIM65, CHP1, MZF1, SYAP1, B3GNT1, TM9SF1, ANKRD36, G6PD, SLC49A3, PAEP, IL6R, STAG2, USP37, RRN3, RARB, ADGRA3, LOC389765,
ZFP64, STARD10, WASH7P, CA13, MCTS2, KLHL30, GAB2, WFIKKN1, EEF1E1, LOC100287944, ZNHIT2, EIF1AX, CCNG2, HROB, RPL36, LOC100272216, PPIAL4C, LOC728613, CCDC12, ATAD5, EEPD1, SHC2, ANAPC4, ZNF564, RAB5B,
ZNF500, C5orf15, ZSCAN16, SPRING1, SLC25A22, TP53INP1, TIPRL, PMS2P1, SPTBN2, BAGE5, RNF114, SERPINA13P, MIR3689B, ZNF286A, NGB, TPP1, ZNF562, NAA38, TCAF1, EIF3D, CCSER2, SUN2, NF2, TRNP1, LOC440300,
ETV5, NCOR1, TMT1A, MDH2, FADS3, MED11, ERLIN2, FBXL20, JPT2, MIR4435-1, MTMR4, HK3, DSCR9, PYY, CACNB4, TRIM25, ANKRD40, PRKRA, AAGAB, EXTL2, IFITM3, MIR3926-2, DUX4, FDPS, PKP4,
RAB5A, GADD45G, AFF4, HSD17B7P2, NANOG, FAM138F, SUCLA2, ZFP1, ZNF517, ACIN1, SNORD22, NAA16, KMT2C, AFTPH, ZNF174, SGSM2, HOXC10, MAFF, GOLPH3, PSMD12, XPNPEP2, SNORD26, KPNA5, UBA52, CNOT8,
ELMOD3, INPP5K, ACSS3, GLRX, SULT1C4, PSME4, MIX23, OR4F3, FAM95B1, LMNA, TIPARP-AS1, SNORD76, SCG5, TSPY2, RBM4B, MPG, TFPT, NAA35, SERPINB9, CASZ1, LINC00112, LHX6, NDUFAF1, SIT1, SEC14L1,
WHAMMP2, SNORD38A, ZBTB49, ELOVL2, BKGD, ZCCHC10, MEGF9, ZBBX, DDAH2, MIR4738, EIF4E, PHF8, RND1, NBR2, RPL13, ASPH, CLIC4, MLLT6, PSAPL1, RPL17, BOD1L1, EPAS1, KCTD6, SVIL, KCNQ1OT1,
NT5DC3, CHCHD1, PHACTR4, NKAP, PPFIBP1, RPP14, ESRP2, MXRA7, NDUFV2, NCF1C, CCDC163, NPPA-AS1, LINC01547, HBEGF, MIR3179-1, SPIN3, CXADR, SEPTIN2, CNTNAP3, TM7SF3, SYNRG, BCAP31, ZNF627, PYGO2, LOC646762,
VEZT, SLC36A1, PPP1R14B, INTS7, PAQR6, SERPINB1, C19orf33, SIPA1L3, VTRNA1-1, ABCC6P2, ZNF696, PPP6R1, MAF1, PPIAL4F, TAF9B, GOLGA8IP, GRAMD1C, APLP2, LOC100129917, SNAR-A11, MIR1260B, MYNN, PTCH2, ACOT1, RBM25,
TIMM13, GSK3B, IFIT2, RUMY1, TNFRSF21, IRF2BP1, ST13P4, TEKTIP1, UBL4A, OTX1, NAIF1, PARD6B, ARHGAP19, POM121C, UQCRQ, H2AC14, PELO, RIT1, RRN3P1, KAAG1, POMT1, TYSND1, TSC22D4, UBXN4, RBM4,
GSG1, CHST3, RHOB, CALB2, HPD, CKMT1B, ERLIN1, KLF10, ARHGAP1, PCSK6, ZSWIM7, LINC00304, DZIP3, FBXW5, HGSNAT, AQP7P3, INTS4P2, PLEKHB2, GAL3ST1, MDP1, MIR4775, ARRDC4, COPB1, HYAL3, YTHDC2,
NRSN2, SNORD114-23, GGT8P, DHRS1, BCL9L, SLC7A6, MICALL1, THAP3, CEP192, RPS9, RAB11A, ISCA1, ASXL2, PSMB4, AVPI1, LSM3, SNX29, SPIRE2, SLC25A1, RNF44, MIR4648, ZFP91, MAML1, LASP1, ABCF3,
ALOXE3, LAYN, RTN4, BLTP2, CRABP2, PLD1, CD55, FAM151B, MIR150, SNHG6, MTFR2, C19orf53, RPS8, ZNF554, MIR1225, LOC728743, MTFR1L, BCAR1, RAC1, CELSR3, LOC100272217, SLC7A5, SNX24, DDX41, KLK6,
LNX1, RARS1, RHBDF1, NCF1B, XRRA1, ZC3H12A, MTF1, WDR81, ZNF286B, EPM2A, ARFGEF3, ULK4P2, ACOT9, MDH1B, LSS, NOB1, THNSL1, ZNF28, ECH1, RBM8A, ZNF837, NDUFB9, FADS2, ANKRD37, ACOX3,
LPIN1, CLCN6, H2BC15, PIP5K1A, AHCYL1, SCARF1, NUDT16L1, ARL6IP1, TMEM245, RSPH10B, CUTA, MIR4519, LYRM4, BACH2, PTPN21, FN1, KLF13, TMEM183BP, SEPTIN7P2, TM2D2, PABPC1L, C16orf46, CLDN25, H2AB3, SH3RF1,
INSM2, IKBKG, MAST2, CLCNKA, IMP3, CBLL1, GSTK1, KEAP1, RBM27, PRPF40A, METTL25, MIR3180-4, HID1, PTP4A2, RBMS1, SLC34A3, HAT1, UBAP2L, TOMM6, NHERF1, RNU11, SMARCA2, IFRD1, GAREM1, SLC2A4RG,
SNORD43, TCTN3, CLPTM1, CYSTM1, ARFGAP1, CNNM3, NMB, LOC100131496, CDHR4, RPL5, GSTZ1, WRNIP1, TMSB10, S100A3, SEPTIN1, PPIP5K1, C10orf67, ACTR1B, PPP4C, POLDIP3, FAM197Y2, NCAPG2, LPCAT3, SECISBP2, ZNF581,
HINT3, RDH12, EPC1, H2AC15, PARL, MIR636, ADGRF2P, ZNF292, C20orf144, IBA57, EFCAB13, UQCC5, LOC654342, FOXR2, IDI2-AS1, APH1A, GRAMD2A, REPIN1, MIR3179-2, KRTAP2-4, LIPT1, LOC100133331, HS1BP3, ZNF512B, TMEM234,
PEG10, GM2A, HAPSTR1, SNORD45C, LOC100506746, G3BP2, TUBGCP3, SYN1, TMEM201, TUBA1C, HSPD1, KLHL3, MAD2L1BP, ETNK1, NAT8B, CRACR2B, FAM86FP, PTEN, RBM12, KBTBD13, ALG1L1P, RNU6ATAC, MIEN1, HIVEP2, SBDS,
PPM1B, DYNLT3, TYK2, C20orf204, EIF2B3, PYCARD, KRTAP5-11, RNF38, CUL4A, ARHGAP21, C2orf68, CIAO2B, FOXD4L3, PIAS4, EEF1A2, P4HA1, DDTL, SOCS5, FDFT1, SLC25A34, COQ7, NAT10, GPR132, SLC35F6, SLC25A16,
BFSP1, ZNG1C, MST1L, DCP1B, SRSF3, NEURL1, USP4, MIR4485, COX19, RUVBL1, GABARAP, TSSC4, TSR3, TMEM98, URGCP-MRPS24, BAP1, PTPA, RABGGTB, FNIP1, TSEN34, GLTPD2, PDAP1, ZNF580, AP2S1, ERCC1,
USP30, PLGLB2, CARF, FAM138C, PHF10, EXD2, LOC100133091, SYCE1, NAA80, AKR1B10, NPC1, CNPY3, ZNF384, ATG9B, CPNE1, TGIF2-RAB5IF, ZBTB37, HSPA2, FRAT2, LINC00115, NAMPT, E2F2, DHCR24, NGRN, SERHL2,
SYP, SYTL1, MAP3K8, NACC1, SNORD49B, PGPEP1, ANLN, TRA2B, SCN1B, ATN1, ENOSF1, FAM227B, ZNF326, NOLC1, SNORD12C, HERPUD1, GEN1, CTNNAL1, SP5, CREG2, ALDH3A2, MYRF-AS1, CACNA1H, EFL1, RPS29,
RIMBP3B, SMIM14, CBLB, ACAD9, ORAI3, SNAR-A10, DCUN1D5, POLR1G, LOC150776, EVA1B, SPDYE3, PUS10, ALS2, MAFG-AS1, LBX2, CCDC107, YPEL4, UBE2D2, DEFB135, SCAF11, PPP1R35, LOC100506124, TMEM68, MAP3K7CL, MIR4267,
LOC613038, AMZ2, BOLA3, SPDYA, UBXN7, ZNF337, LOC115110, ACY1, LOC730668, AJM1, ENTPD2, FBXO2, LMBRD1, ACVR1, TMEM179B, ARHGAP24, RASD1, KDSR, FURIN, PMF1, TLR6, SMTN, LYPLA2, POM121, XRCC3,
HNRNPU, CYP20A1, CTSB, RNASE4, CYFIP1, C2orf78, CLCNKB, TCAP, TOMM40, CYP4F24P, FAM138D, SNORD58B, IER3, PPRC1, MYC, DDX42, CDC42EP2, PSG7, NOP9, TAX1BP3, MMP11, DENR, LDHAL6A, NEK1, ORMDL1,
PPIA, FAN1, TSPYL2, LOC100132062, COPS8, SUMO1P3, AKR1C1, RAD51, PAFAH1B2, C17orf107, ZNF329, C8orf82, COMMD4, TIA1, RAB11B, ADORA3, VPS26A, SNORA70, AMD1, ENO3, PA2G4, CITED2, SWI5, PTOV1, GPR15LG

Gene set: FOSL2_HepG2_hg19_1
